Organism: Caenorhabditis elegans
Source: WormBase anatomy annotations

Genes expressed here (2):
- efhc-1 (DM10 domain-containing protein): partial, WBPaper00056339
- lgc-35 (Gamma-aminobutyric acid receptor subunit beta): WBPaper00046442

Further genes annotated to more specific terms (65):
mec-6, osm-5, eat-20, lov-1, bbs-8, AH6.3, hsp-43, bbs-2, egl-2, twk-9, ceh-13, atp-2, unc-18, che-13, cwp-2, stam-1, osm-9, nphp-4, mab-23, cwp-5, dmd-3, flp-5, bbs-5, eff-1, cwp-3,
flp-12, sop-3, sin-3, bbs-1, aptf-4, cwp-4, nhr-22, che-2, mab-20, mab-21, ldb-1, arl-6, pkd-2, flp-6, plx-2, tbb-4, kal-1, gly-2, ram-5, mab-7, cwp-1, cat-2, flp-19, bas-1, unc-130,
egl-46, osm-12, ins-2, chn-1, nphp-1, ceh-48, arl-13, eat-4, mab-3, hlh-10, flp-17, rcan-1, ces-2, srw-140, klp-6

Structure: ray 5
male sensory organ, fifth from most anterior.
Identifier: WBbt:0006950
Parent terms: is a ray
Child terms with annotated genes: ray 5 left (65); ray 5 right (65)
